Organism: Caenorhabditis elegans
Source: Gene Ontology annotations
Aspect: molecular function
Evidence codes: IBA biological aspect of ancestor; IDA direct assay; IEA electronic annotation; IPI physical interaction

Genes annotated directly (2):
- plx-1 (Sema domain-containing protein): enables, IDA (has input smp-1) PMID:11959816; IEA; IBA
- plx-2 (Plexin-2): enables, IPI with mab-20 PMID:17507686; IEA; IBA

GO term: semaphorin receptor activity
Combining with a semaphorin, and transmitting the signal from one side of the membrane to the other to initiate a change in cell activity.
Identifier: GO:0017154
Parent terms: is a transmembrane signaling receptor activity
